Phenotype: protein/peptide modification: abnormal (sirolimus)
Species: Saccharomyces cerevisiae S288C
Database: Saccharomyces Genome Database phenotype annotations
Parent terms: is a protein/peptide modification: abnormal

Genes whose perturbation gives this phenotype (2):
- SIT4 (type 2A-related serine/threonine-protein phosphatase SIT4): null, classical genetics, sirolimus is rapamycin PMID:19494127
- RRD1 (peptidylprolyl isomerase RRD1): null, classical genetics, sirolimus is rapamycin PMID:19494127
